Carpenter syndrome 1
Rattus norvegicus, Rat Genome Database disease ontology annotations

A Carpenter syndrome that has material basis in homozygous mutation in the RAB23 gene on chromosome 6p11.

Identifier: DOID:0061098
Synonyms: CRPT1; RAB23-RELATED CARPENTER SYNDROME
Parent terms: is a autosomal recessive disease; is a Carpenter syndrome
Evidence codes: ISO sequence orthology; ISS sequence or structural similarity

Genes annotated directly (2):
- Bag2 (BAG cochaperone 2): ISO from ClinVar
- Rab23 (RAB23, member RAS oncogene family): ISO from OMIM; ISO from ClinVar PMID:17503333; ISS from MouseDO
